# tRNA methylthiolation

Organism: Danio rerio
Source: Gene Ontology annotations
Aspect: biological process
Evidence codes: IEA electronic annotation

The addition of a methylthioether group (-SCH3) to a nucleotide in a tRNA molecule.

Genes annotated directly (1):
- cdkal1 (CDKAL1 threonylcarbamoyladenosine tRNA methylthiotransferase): involved in, IEA

Identifier: GO:0035600
Parent terms: is a tRNA modification
